Gene set: ZNF573 human tf ARCHS4 coexpression
Species: Homo sapiens
Database: Enrichr library ARCHS4 TFs Coexp
Set type: genes whose expression correlates most with the named gene across public RNA-seq samples
Resource: http://amp.pharm.mssm.edu/archs4

Genes (299):
KLHL7, DPYSL2, BMS1P1, PGAP1, TTC3, FAM161A, RP11-648O15.1, KCTD19, LRRD1, ZNF442, GALR1, GTF2A2, ACTR6, SRP14, ZNF566, ALG11, NOL4, FNBP1L, RP11-583F2.1, PCDHB13, DNAJC24, ZNF396, AL354828.2, METTL6, TMSB15A,
SNRPGP18, HDAC2, ZNF273, BICD1, SGCE, UNC50, ATP1A4, MTMR9, HMGN3, KLHL1, MORF4L1, F2RL3, TVP23C, IZUMO2, AC156455.2, ABI2, ATG12, VTA1, ATP6AP1L, AC007040.11, RP11-386I23.1, MDS2, AP006285.2, RP11-809N15.3, AP5S1,
ORC4, SERF1A, CHRNA7, AL365202.1, UBE2V2, ZNF271P, GNRHR2, ZNF292, ZNF333, SSBP2, NREP, ZBTB8B, SRP9, ZNF419, RO60, ELAVL2, GYG2P1, ZNF738, MTATP8P2, ANKRD46, PPIP5K2, OFD1P6Y, WDR73, CREB1, PTGES3L,
FAM221A, SLC14A2, LINC02210, ZNF99, ZNF813, BTF3L4, RPL15, NDUFB3, C11orf58, ATP5F1AP1, AMD1P4, MAGI2, ZNF883, ZNF521, AP006285.1, C18orf32, RP11-110I1.5, ZNF283, KIR3DX1, SCG3, PHB1P8, RP11-792A8.3, TMEM35A, RP11-646I6.3, SPAG16,
UBE2D1, ZNF774, RP11-307A17.2, DCC, MYCBPAP, MINDY2, ZBED11, CFAP97D1, CHRM5, SPDYE7P, MAP3K13, RP11-174O3.3, RP5-1198O20.5, CXADR, PDCD6IPP2, RP5-1000K24.2, GRM7, ZNF969P, PKD1L2, CCDC38, NDUFA5, PDE4C, C2orf81, CSMD3, CALM2,
PCNX4, NBDY, CHD9, ZNF334, TMPRSS11BNL, SKP1, MORN4, GNG4, TACR3, MLLT11, TAF1L, KB-1980E6.2, RP11-57B24.1, PDXDC2P, PSPHP1, ZNF714, VN1R51P, ZNF10, LYPLAL1, IFT22, BEX4, ATP6V1G1, MDM4, ZNF138, RPL13P4,
RNFT2, ZNF835, RP1-161N10.1, PCDHA10, C17orf75, FAM110B, SEC61A2, NOS2P3, CAGE1, PIGP, DCTN6, ARL17B, NDUFS4, CD200, CBX5, AC111200.2, ZNF829, MORN3, KMT2E, SYT14, CH17-472G23.2, ZNF713, GABARAPL2, SLC9A4, SPIRE2,
RRN3P1, CCSER1, SRGAP3, ZNF677, PCDHA9, ZNF43, NOVA1, TMEM108, ZNF708, ZNF260, SERF1B, P2RX5-TAX1BP3, SMARCE1, NUGGC, SCN3A, COX7A2, PLEKHA5, MRPS31P5, FAM171B, RAD52, AC110926.4, CHRNA5, HPF1, SIGLEC8, ZNF793,
RP11-15G8.1, TUBA1A, RP11-226E21.4, WDR17, SLC16A14, TM2D3, CETN3, MFAP1P1, STMN1, SRSF12, XKR9, AMN1, AL353898.1, RDH13, GLIPR1L2, RP11-379K17.5, TMEM169, CTC-281F24.3, RP11-724O16.1, NPFFR1, HCAR1, ZNF788P, PAK3, ZNF585A, RPAIN,
CIMIP6, NRDE2, ERCC4, GDAP1, ZNF716, ASB3, KCNG4, RNF223, SENP8, ZNF568, CCDC90B, PCDHB2, RP11-229P13.2, TSPAN6, MGAT4C, GET1, PPP1R9A, CADM1, TMEM68, ZNF470, NSUN6, ABC7-42404400C24.1, FZD3, SUMO2, ZNF674,
RP11-849H4.2, ZNF583, HSPA8P9, PTGR2, TCP10L3, GSTA4, BEX1, ZNF382, COPS4, YWHAQP5, WSB1, CSTPP1, REEP1, MTND4P30, ZNF493, C2orf92, RP11-551L14.4, TMEM126A, OR2AT4, MTF2, ZNF665, CEACAM22P, MTCYBP14, GTF2IP11, BEX3,
ZNF814, ZNF891, ZNF268, RFX3, ZNF570, ZNHIT3, PRSS46P, GSG1, CRIPT, COA3, ZNF91, DOK5, LCTL, PPIL3, RCN2, NLGN1, ZFP14, TMEM116, BRD3OS, LYRM4, COX16, RIC3, EIF1B, L3MBTL1
